microRNA set: regulation of muscle contraction
Species: Mus musculus
Database: miEAA, miRPathDB GO Biological process mature

microRNAs (1):
- mmu-miR-2861
